# establishment of protein localization to mitochondrion

Organism: Homo sapiens
Source: Harmonizome dataset GO Biological Process Annotations 2025
Set type: biological process
Association: gene-biological process associations from curated gene annotations
Measurement: association by literature curation

The directed movement of a protein to a specific location in the mitochondrion. (Gene Ontology, GO_0072655)

Genes (46):
- TOMM5 (translocase of outer mitochondrial membrane 5)
- AURKAIP1 (aurora kinase A interacting protein 1)
- GDAP1 (ganglioside induced differentiation associated protein 1)
- TIMM13 (translocase of inner mitochondrial membrane 13)
- TAC4 (tachykinin precursor 4)
- PINK1 (PTEN induced kinase 1)
- GRPEL1 (GrpE like 1, mitochondrial)
- TOMM7 (translocase of outer mitochondrial membrane 7)
- DNAJC19 (DnaJ heat shock protein family (Hsp40) member C19)
- ROMO1 (reactive oxygen species modulator 1)
- PDZD2 (PDZ domain containing 2)
- DNAJC15 (DnaJ heat shock protein family (Hsp40) member C15)
- FBXO7 (F-box protein 7)
- MFF (mitochondrial fission factor)
- TOMM22 (translocase of outer mitochondrial membrane 22)
- PAM16 (presequence translocase associated motor 16)
- TOMM20 (translocase of outer mitochondrial membrane 20)
- TOMM40 (translocase of outer mitochondrial membrane 40)
- MFN2 (mitofusin 2)
- BCAP31 (B cell receptor associated protein 31)
- TSPO (translocator protein)
- TIMM17A (translocase of inner mitochondrial membrane 17A)
- PITRM1 (pitrilysin metallopeptidase 1)
- TOMM20L (translocase of outer mitochondrial membrane 20 like)
- AIFM1 (apoptosis inducing factor mitochondria associated 1)
- CHCHD4 (coiled-coil-helix-coiled-coil-helix domain containing 4)
- MGARP (mitochondria localized glutamic acid rich protein)
- GRPEL2 (GrpE like 2, mitochondrial)
- TIMM21 (translocase of inner mitochondrial membrane 21)
- FIS1 (fission, mitochondrial 1)
- TIMM10 (translocase of inner mitochondrial membrane 10)
- TIMM50 (translocase of inner mitochondrial membrane 50)
- TOMM34 (translocase of outer mitochondrial membrane 34)
- DNLZ (DNL-type zinc finger)
- HSPD1 (heat shock protein family D (Hsp60) member 1)
- TIMM9 (translocase of inner mitochondrial membrane 9)
- TIMM8B (translocase of inner mitochondrial membrane 8 homolog B)
- TOMM40L (translocase of outer mitochondrial membrane 40 like)
- TOMM70 (translocase of outer mitochondrial membrane 70)
- HOOK2 (hook microtubule tethering protein 2)
- TIMM23B (translocase of inner mitochondrial membrane 23 homolog B)
- TIMM44 (translocase of inner mitochondrial membrane 44)
- RALA (RAS like proto-oncogene A)
- AKT1 (AKT serine/threonine kinase 1)
- TIMM23 (translocase of inner mitochondrial membrane 23)
- TIMM17B (translocase of inner mitochondrial membrane 17B)

Link: http://amigo.geneontology.org/amigo/term/GO:0072655
